Ceratogyrus marshalli: curated Gene Ontology annotations
Source: UniProt-GOA
Evidence codes: IDA direct assay

sodium channel inhibitor activity (molecular function, GO:0019871)
- P84508 (Beta-theraphotoxin-Cm1b): enables, IDA PMID:16267209
- P84509 (Beta-theraphotoxin-Cm2a): enables, IDA PMID:16267209
- P84507 (Beta-theraphotoxin-Cm1a): enables, IDA PMID:16267209

toxin activity (molecular function, GO:0090729)
- P84508: enables, IDA PMID:16267209
- P84509: enables, IDA PMID:16267209
- P84507: enables, IDA PMID:16267209

extracellular region (cellular component, GO:0005576)
- P84508: located in, IDA PMID:16267209
- P84509: located in, IDA PMID:16267209
- P84507: located in, IDA PMID:16267209

venom-mediated inhibition of voltage-gated sodium channel activity (biological process, GO:0044493)
- P84508: involved in, IDA PMID:16267209
- P84509: involved in, IDA PMID:16267209
- P84507: involved in, IDA PMID:16267209
